# renal potassium excretion

Organism: Macaca mulatta
Source: Gene Ontology annotations
Aspect: biological process
Evidence codes: IEA electronic annotation

The elimination of potassium ions from peritubular capillaries (or surrounding hemolymph in invertebrates) into the renal tubules to be incorporated subsequently into the urine.

Genes annotated directly (1):
- CLN3 (CLN3 lysosomal/endosomal transmembrane protein, battenin): involved in, IEA

Identifier: GO:0036359
Synonyms: renal K(+) excretion; renal K+ elimination; renal potassium ion excretion
Parent terms: is a renal tubular secretion
